Intelligence Tests
Homo sapiens, Enrichr library PhenGenI Association 2021

Set type: genes mapped to variants associated with a trait
Resource: https://www.ncbi.nlm.nih.gov/gap/phegeni

Genes (285):
HPX, CD8B, LOC494127, CTSL, MANEA, MIR3974, CDRT15P1, PGBD3P1, TMEM121B, LINC00550, COX5BP1, RPLP1, FFAR2, LINC00520, DPYSL5, BPESC1, VN1R55P, RNY5P3, LOC101927522, FTO, LAPTM4B, FUT9, RPL7AP56, NUDT12, GAREM1,
TULP3, PTCHD3, HNRNPCP9, GEMIN8P1, EXTL2, MKX, COXFA4, MTND5P4, SYNJ2, RPS15AP22, ATF1, TRAM1L1, RAB6A, CUX1, BCHE, ATP5PBP4, CFAP20DC, AHCYP3, CNTNAP2, PCDHGA5, EEF1A1P7, CCDC178, ERG, MIR1255B1, LIMA1,
ZNF628, MALRD1, S100Z, RPS26P33, LINC02872, MRPS33P3, EMC10, SWINGN, ANKRD26P4, FLJ31662, HSPA8P8, ZC3HAV1, SLC14A1, PLXNA4, METTL25B, RETREG1, PCMTD1, LINC02914, RPL6P10, SRC, LRRC24, LINC01107, IL1R1, UBE2I, CFAP20DC-AS1,
HTATIP2, OR10V7P, RPS29P18, IL1R2, CASC17, DUSP10, RPS27AP17, NPM1P28, CFAP144, CIBAR1-DT, TIMM17BP1, ME1, AOPEP, CELF4, PARP8, LOC101929754, PAX3, HR, PTPRS, TSG1, CYCSP17, PTMAP6, LACC1, IRS1, THEMIS,
UBE2WP1, HMGN1P15, GPR26, TUBB6P1, RPL7AP14, TENM4, PRKN, GEMIN7, SQOR, RASGEF1B, PLD5, ST8SIA2, DIAPH1, EEF1A1P34, RXFP2, EPHA7, FOXP1, COL26A1, MYCBP2, IFTAP, SLC2A1-DT, LINC00652, UBE2R2-AS1, LINC01007, ZNF714,
VCX3A, MSRA, RPS15AP15, KDM4C, CDCA7L, MIR5702, CALM2P1, EMB, DIP2B, CDC20P1, TNFRSF11A, PCDHGB1, ARL5A, FANCC, FMNL2, DOCK5, MAGI2, RBMX2P2, LDLRAD4-AS1, UBE2NL, CIRBP-AS1, IER5L, CTNNA1P1, DAPK1, RPS17P10,
SOD2, IARS2, DBX1, GRIP1, MTND4P17, TPT1P9, NPTX2, CDHR4, RPL18P13, FAM241B, DGKZP1, RPS26P39, NKX2-4, DIPK2A, PPL, RPL32P17, MRPL24, GDNF-AS1, FGF18, BRINP1, RPL23AP29, LINC01121, PCDHGA4, SLC16A7, LINC00867,
GSTM3P1, KRT18P50, LRRC14, CERKL, PCDHGA1, TEAD4, ARSJ, RPL28P1, OBI1-AS1, ISOC2, LOC388849, LINC02817, RRM2P4, AGMO, RPL23AP28, LINC00470, LOC284825, MEP1B, TMEM182, SRSF4, HNRNPA1P36, LINC02860, LINC01550, LPGAT1, FHIT,
COPS5P1, ARID3C, MIR4529, HNRNPA1P20, ST18, MIR548H3, STK32A, ABCA7, RPF2P2, LDB2, TMEM132D, LILRB4, LINC02906, MED6P1, KIAA0087, ZBTB20, RPL5P26, PCDHGA2, PCDHGB2, CYP4X1, SERBP1, RELCH, RNA5SP249, PRDX4P2, TLR3,
PRLHR, NDUFB3P5, EPGN, PELI2, SRBD1, LINC02913, HNRNPA1P4, SLIT3, SMIM23, MIR4801, LOC102723915, GSG1L, RNA5SP430, DCLK2, KCNJ3, RAB9BP1, YWHAZP5, LEKR1, ALPK2, MIDN, LOC401281, SLN, KRT18P33, TCF4, RAB18,
RPL23AP59, CDH23, ATP5MGP4, GALT, GTF3AP5, WNT7A, LRRC4B, SPTLC1P2, VCAM1, LINC00620, LOC400548, ENGASE, ELMOD1, ZNF121, SORBS2, LDLRAD4, BMP7, PARD3, RAPGEF5, RRAGC, TWIST2, RPL6P18, CAMK2D, PRDM15, PCDHGA3,
WTAP, MIR1269A, RASA3, YWHAQP1, CSMD1, MYO3B, HAVCR1P2, OCA2, AMPH, ZNF426
